R1A(WBbt:0008391)
Caenorhabditis elegans, WormEnrichr library Anatomic Associations WormBase 2018

Set type: genes associated with an anatomical structure

Genes (27):
arl-13, arl-6, bbs-1, bbs-2, bbs-5, bbs-8, ceh-13, che-13, che-2, cho-1, dmd-3, eat-20, ida-1, ins-2, ldb-1, lov-1, mab-20, mab-21, mab-23, mab-3, mec-6, osm-12, osm-5, pkd-2, sop-3,
unc-130, unc-17
